Organism: Homo sapiens
Source: Enrichr library PFOCR Pathways 2023
Set type: genes read from a pathway figure of a published paper
Resource: https://pfocr.wikipathways.org/

Genes (15):
- TLR9 (toll like receptor 9)
- TLR3 (toll like receptor 3)
- TLR8 (toll like receptor 8)
- IRF7 (interferon regulatory factor 7)
- GZMB (granzyme B)
- NOD1 (nucleotide binding oligomerization domain containing 1)
- JAK1 (Janus kinase 1)
- NOD2 (nucleotide binding oligomerization domain containing 2)
- SRC (SRC proto-oncogene, non-receptor tyrosine kinase)
- TLR4 (toll like receptor 4)
- TLR7 (toll like receptor 7)
- STAT3 (signal transducer and activator of transcription 3)
- IRF9 (interferon regulatory factor 9)
- TBK1 (TANK binding kinase 1)
- IRF3 (interferon regulatory factor 3)

Set: PMC4110479 F2
Study: PMC4110479
